# Elevated methylhex-dienedioic level by MRS

Organism: Homo sapiens
Source: Human Phenotype Ontology gene annotations

An increase in the level of 3-methylhex-2,4-dienedioic acid or 3-methylhex-3,4-dienedioic acid in the brain identified by magnetic resonance spectroscopy (MRS).

Genes with this phenotype in their diseases (1):
- FDFT1 (farnesyl-diphosphate farnesyltransferase 1): squalene synthase deficiency (OMIM:618156)

Identifier: HP:6000147
Parent terms: is a Abnormal metabolic brain imaging by MRS
